developmental and epileptic encephalopathy, 64
Homo sapiens, GenCC gene-disease validity submissions

Identifier: MONDO:0033373

Genes (1):
- RHOBTB2 (Rho related BTB domain containing 2): moderate (autosomal dominant, Ambry Genetics); strong (autosomal dominant, Labcorp Genetics (formerly Invitae)) PMID:26740508 PMID:28856709; strong (autosomal dominant, G2P) PMID:29276004; strong (autosomal dominant, PanelApp Australia) PMID:29276004 PMID:29768694
